Compound: Escitalopram oxalate
Species: Homo sapiens
Database: DSigDB
Evidence: PubChem bioassay activity

Targets (1):
- CHRM4 (cholinergic receptor muscarinic 4)
